# Atypical lipodystrophy

Organism: Homo sapiens
Source: Enrichr library Rare Diseases AutoRIF ARCHS4 Predictions
Set type: genes associated with a disease
Resource: https://amp.pharm.mssm.edu/geneshot/

Genes (200):
PARP10, AP1B1, CHMP4B, PLEKHM2, OSGIN1, IFI30, OAZ1, ELF4, HM13, GBA1, VAC14, SQOR, RXRA, EMILIN2, METRNL, CMKLR1, APH1A, LMAN2, IKBKG, ZNF865, CTSD, TRIM25, GAK, NUCB1, MYO9B,
MAPKAPK2, WDR1, CAPZB, NAPA, G0S2, CAPN1, CAPNS1, RPS6KA4, SRC, GNB2, C3AR1, PTPN1, TPRA1, MAN2B1, MMP19, NFKBIE, SZRD1, DPP7, TYMP, FCGRT, LGALS9, RAB35, ICAM1, NFKB2, SCAMP2,
MGAT1, FTL, USF2, FBXW5, TSPAN4, RAB1B, IRF5, PPIF, KLF16, PRKCD, RAB5C, CDC37, ZDHHC5, AP5Z1, AMPD3, CTSH, CD14, CTSB, TPCN1, TNFRSF1B, C1QC, UPF1, GSTO1, PIM3, TICAM1,
MVP, TOM1, CD68, MAP2K3, FPGS, SLC15A3, AIFM2, BST2, SPHK1, PSAP, OGFR, CTSA, RER1, ISY1-RAB43, NFKB1, TRAF1, TPD52L2, ARPC4, RNH1, PARP12, SQSTM1, ANAPC2, ENG, TNFRSF14, CORO1B,
RELB, CSF1R, NAGLU, SLC4A2, UNC93B1, LY6E, TAP1, NPC2, GPX1, LGMN, GAA, RAB20, NR1H3, BCAP31, HELZ2, SBNO2, SLC43A3, PTPA, LAMP1, TAGLN2, ESRRA, OGDH, LGALS1, RNF19B, SDF4,
TFE3, NINJ1, SART1, AKT1S1, CD40, TMBIM1, CENPB, CLCN7, EHBP1L1, IFNGR2, EHD4, TNIP1, CREG1, STAB1, ACSL1, ADRM1, SPR, CAPG, EML3, PI4K2B, GRINA, ZC3H12A, SCPEP1, HEXB, GRN,
CH507-9B2.1, LAP3, DHX58, RAPGEF1, CYBA, JOSD2, ACADVL, ATF5, EHD1, SPSB1, LILRB4, MSC, PNPLA6, FLII, CLUH, PPP6R1, ABCD1, S100A11, SIGLEC1, KCNN4, IRAK1, OAS2, SLC38A10, ABHD12, TCIRG1,
VSIG4, PNPLA2, C1QA, CTSL, ANXA11, TRIP10, PLEKHO2, INF2, CTSZ, BCL3, ADAM15, ARPC1B, RP11-295K3.1, WDR81, PLAUR, RAB7B, TWF2, TSPO, GPR84, ACP2, CCR5, TMEM109, CEBPB, STEAP3, PFKFB3
